SEC31B (Homo sapiens): relations recorded in curated interaction databases

SEC31B interacts with ALDH5A1 (BioGRID) [PMID 26344197]; BMI1 (BioGRID) [PMID 24457600]; CCT2 (IntAct/BioGRID) [PMID 26186194, 28514442, 33961781]; CCT3 (IntAct/BioGRID) [PMID 26186194, 28514442, 33961781]; CCT4 (IntAct/BioGRID) [PMID 26186194, 28514442, 33961781]; CCT5 (IntAct/BioGRID) [PMID 28514442, 33961781]; CCT6A (IntAct/BioGRID) [PMID 26186194, 28514442, 33961781]; CCT6B (IntAct/BioGRID) [PMID 26186194, 28514442, 33961781]; CCT7 (IntAct/BioGRID) [PMID 26186194, 28514442, 33961781]; CCT8 (BioGRID) [PMID 33961781]; CIT (BioGRID) [PMID 31586073]; KIF14 (BioGRID) [PMID 31586073]; KIF20A (BioGRID) [PMID 31586073]; MYC (IntAct/BioGRID) [PMID 21150319]; NR3C1 (BioGRID) [PMID 31182584]; RUNX1 (IntAct) [PMID 35914814]; SF3A2 (IntAct/BioGRID) [PMID 17332742]; SNW1 (IntAct/BioGRID) [PMID 20467437]; TCP1 (IntAct/BioGRID) [PMID 26186194, 28514442, 33961781]; YBX1 (IntAct) [PMID 23986595].
SEC31B is in a complex with SAR1A (IntAct) [PMID 14681455, 27413010, 30065114, 35101600, 36594468]; SAR1B (IntAct) [PMID 14681455, 27413010, 30065114, 35101600, 36594468]; SEC13 (IntAct) [PMID 14681455, 27413010, 30065114, 35101600, 36594468]; SEC24A (IntAct) [PMID 14681455, 27413010, 30065114, 35101600, 36594468]; SEC24B (IntAct) [PMID 14681455, 27413010, 30065114, 35101600, 36594468]; SEC24C (IntAct) [PMID 14681455, 27413010, 30065114, 35101600, 36594468]; SEC24D (IntAct) [PMID 14681455, 27413010, 30065114, 35101600, 36594468]; SEC31A (IntAct) [PMID 14681455, 27413010, 30065114, 35101600, 36594468].